angioblast cell differentiation (GO:0035779)
Danio rerio, FishEnrichr library GO Biological Process GeneRIF Predicted zscore

Set type: genes predicted for the term from their co-expression with genes already linked to it

Genes (99):
- tmem88a (transmembrane protein 88 a)
- wls (Wnt ligand secretion mediator)
- uqcrb (ubiquinol-cytochrome c reductase binding protein)
- stab2 (stabilin 2)
- gas6 (growth arrest specific 6)
- sox7 (SRY-box transcription factor 7)
- etsrp (ETS1-related protein)
- smad1 (SMAD family member 1)
- sox18 (SRY-box transcription factor 18)
- mical2a (microtubule associated monooxygenase, calponin and LIM domain containing 2a)
- foxc1a (forkhead box C1a)
- klf6a (KLF transcription factor 6a)
- hey2 (hes related family bHLH transcription factor with YRPW motif 2)
- esama (endothelial cell adhesion molecule a)
- bmp10 (bone morphogenetic protein 10)
- aqp1a.1 (aquaporin 1 (Colton blood group) a, tandem duplicate 1)
- inppl1a (inositol polyphosphate phosphatase like 1a)
- rnf207b (ring finger protein 207b)
- rps19 (ribosomal protein S19)
- mef2aa (myocyte enhancer factor 2aa)
- calcrla (calcitonin receptor like receptor a)
- jam3b (junctional adhesion molecule 3b)
- hspb7 (heat shock protein family B (small) member 7)
- nppb (natriuretic peptide B)
- kdrl (kinase insert domain receptor like)
- egfl7 (EGF like domain multiple 7)
- tie1 (tyrosine kinase with immunoglobulin-like and EGF-like domains 1)
- ednraa (endothelin receptor type Aa)
- rpl22 (ribosomal protein L22)
- rpl36 (ribosomal protein L36)
- zeb1b (zinc finger E-box binding homeobox 1b)
- lmo2 (LIM domain only 2 (rhombotin-like 1))
- dusp6 (dual specificity phosphatase 6)
- il4r.1 (interleukin 4 receptor, tandem duplicate 1)
- hoxd4a (homeobox D4a)
- rbm24a (RNA binding motif protein 24a)
- acvrl1 (activin A receptor like type 1)
- popdc2 (popeye domain cAMP effector 2)
- tbx20 (T-box transcription factor 20)
- flt1 (fms related receptor tyrosine kinase 1)
- kdm6bb (lysine demethylase 6B b)
- gata5 (GATA binding protein 5)
- popdc1 (popeye domain cAMP effector 1)
- msna (moesin a)
- frem1b (Fras1 related extracellular matrix 1b)
- gadd45ab (growth arrest and DNA damage inducible alpha b)
- cemip2 (cell migration inducing hyaluronidase 2)
- actn2b (actinin, alpha 2b)
- atoh8 (atonal bHLH transcription factor 8)
- fhl1b (four and a half LIM domains 1b)
- hoxc9a (homeobox C9a)
- ldb3a (LIM domain binding 3a)
- amotl2a (angiomotin like 2a)
- tpm4a (tropomyosin 4a)
- rock2a (rho-associated, coiled-coil containing protein kinase 2a)
- jdp2b (Jun dimerization protein 2b)
- qkia (QKI, KH domain containing, RNA binding a)
- erg (ETS transcription factor ERG)
- fam53b (family with sequence similarity 53 member B)
- plod1a (procollagen-lysine, 2-oxoglutarate 5-dioxygenase 1a)
- sfrp5 (secreted frizzled-related protein 5)
- ephb4b (eph receptor B4b)
- gli2a (GLI family zinc finger 2a)
- cdh5 (cadherin 5)
- actc2 (actin, alpha, cardiac muscle 2)
- kcnh6a (potassium voltage-gated channel subfamily H member 6a)
- alcama (activated leukocyte cell adhesion molecule a)
- efnb2b (ephrin B2b)
- cav1 (caveolin 1)
- dll4 (delta like canonical Notch ligand 4)
- ptges (prostaglandin E synthase)
- vclb (vinculin b)
- crip2 (cysteine rich protein 2)
- vegfc (vascular endothelial growth factor c)
- dtnba (dystrobrevin, beta a)
- kank3 (KN motif and ankyrin repeat domains 3)
- cdh2 (cadherin 2, type 1, N-cadherin (neuronal))
- her2 (hairy-related 2)
- aqp8a.1 (aquaporin 8a, tandem duplicate 1)
- yap1 (Yes1 associated transcriptional regulator)
- rap1b (RAP1B, member of RAS oncogene family)
- lpp (LIM domain containing preferred translocation partner in lipoma)
- fgf3 (fibroblast growth factor 3)
- srgap2 (SLIT-ROBO Rho GTPase activating protein 2)
- flt4 (fms related receptor tyrosine kinase 4)
- lrrc39 (leucine rich repeat containing 39)
- tnnt2a (troponin T type 2a (cardiac))
- mcamb (melanoma cell adhesion molecule b)
- p4ha2 (procollagen-proline, 2-oxoglutarate 4-dioxygenase (proline 4-hydroxylase), alpha polypeptide 2)
- foxc1b (forkhead box C1b)
- gna12a (G protein subunit alpha 12a)
- tp53bp2a (tumor protein p53 binding protein, 2a)
- zfpm1 (zinc finger protein, FOG family member 1)
- nppa (natriuretic peptide A)
- sulf1 (sulfatase 1)
- msrb3 (methionine sulfoxide reductase B3)
- meox1 (mesenchyme homeobox 1)
- hspb11 (heat shock protein, alpha-crystallin-related, b11)
- tgfb2 (transforming growth factor, beta 2)
